GO term: asymmetric, glutamatergic, excitatory synapse
Species: Bos taurus
Database: Gene Ontology annotations
Description: A neuron to neuron synapse with a postsynaptic density, that uses glutamate as a neurotransmitter and whose activity results in excitatory postsynaptic potentials.
Identifier: GO:0098985
Parent terms: is a asymmetric synapse; is a excitatory synapse; is a glutamatergic synapse
Child terms with annotated genes: cerebellar granule cell to Purkinje cell synapse (1); cerebellar climbing fiber to Purkinje cell synapse (6)
Aspect: cellular component
Evidence codes: IEA electronic annotation

Genes annotated directly (1):
- SHISA6 (shisa family member 6): located in, IEA

Further genes annotated to more specific terms (7):
- YWHAH (tyrosine 3-monooxygenase/tryptophan 5-monooxygenase activation protein eta)
- PLXNC1 (plexin C1)
- C1QL2 (complement C1q like 2)
- ADGRB3 (adhesion G protein-coupled receptor B3)
- GRN (granulin precursor)
- PLXNA4 (plexin A4)
- TMEM240 (transmembrane protein 240)
